# tRNA-guanosine(34) queuine transglycosylase activity

Organism: Homo sapiens
Source: Gene Ontology annotations
Aspect: molecular function
Evidence codes: IBA biological aspect of ancestor; IDA direct assay; IEA electronic annotation; TAS traceable author statement

Catalysis of the reaction: guanosine34 in tRNA + queuine = guanine + queuosine34 in tRNA.

Genes annotated directly (2):
- QTRT1 (queuine tRNA-ribosyltransferase catalytic subunit 1): enables, TAS PMID:11255023; IDA PMID:20354154; IDA PMID:34241577; IEA; 1 more
- QTRT2 (queuine tRNA-ribosyltransferase accessory subunit 2): enables, IEA

Complexes and other annotated entities (1):
- tRNA-guanine transglycosylase complex: enables, IDA PMID:20354154

Identifier: GO:0008479
Synonyms: eTGT; queuine tRNA-ribosyltransferase; queuine(34) transfer ribonucleate ribosyltransferase; tRNA-guanosine(34) queuine transglycosylase
Parent terms: is a pentosyltransferase activity; is a catalytic activity, acting on a tRNA
